# nos1ap

Organism: Homo sapiens
Source: Harmonizome dataset GeneRIF Biological Term Annotations
Set type: biological term
Association: gene-biological term associations from literature-supported statements describing functions of genes
Measurement: association by literature curation

nitric oxide synthase 1 (neuronal) adaptor protein. This gene encodes a cytosolic protein that binds to the signaling molecule, neuronal nitric oxide synthase (nNOS). This protein has a C-terminal PDZ-binding domain that mediates interactions with nNOS and an N-terminal phosphotyrosine binding (PTB) domain that binds to the small monomeric G protein, Dexras1. Studies of the related mouse and rat proteins have shown that this protein functions as an adapter protein linking nNOS to specific targets, such as Dexras1 and the synapsins. Alternative splicing results in multiple transcript variants encoding different isoforms. [provided by RefSeq, Sep 2009] (NCBI Entrez Gene Database, 9722)

Genes (6):
CASQ2, GPD1L, NOS1AP, SCRIB, UHMK1, VANGL1
